Organism: Homo sapiens
Source: DIANA-TarBase v9

Targets supported by CLASH (1):
TMEM256-PLSCR3

Targets supported by HITS-CLIP (117):
ATL3, MED13L, UQCRB, SIK3, WBP2, ATG3, IRF2BP2, NUP210L, ANXA5, PDS5A, UBE2V2, HERC1, RNF113A, ZDHHC16, SUCLA2, CORO1C, PPFIA4, CAPRIN1, ACOX1, NFAT5, PNRC1, PRNP, TFDP1, CENPF, PPP2CA,
SMU1, IQGAP1, MRPL4, GLO1, IPO8, PAM, RAB5A, PIM3, APLP2, ZNF207, VKORC1L1, NAMPT, FAT3, ZNF664, SPG11, SUCLG1, EIF4G3, UBE2O, SSH2, SIN3A, LAMC1, MAPK9, NFIA, SLC5A3, NCOR2,
APP, PURB, STX6, SRPK1, N4BP3, CAPNS1, ZBTB17, GYS1, ITSN2, PHF2, UBE2Z, HERC2, KLHL20, TP53, KPNA5, ATXN7, ENSG00000269179, MED13, ENSG00000285238, IPO7, UTP6, KDM2A, RHOG, SEL1L, SMARCA2,
CDKN1C, PALM2AKAP2, TMEM54, APBB2, ENSG00000255439, TIA1, UNC119, DLG5, KCNK2, MPDZ, RPL37A, TLK2, MON2, CDC20, ZMYND11, TOX4, GRIA3, BBX, ARID2, HNRNPUL1, LURAP1L, CCNE2, SNF8, TOP2B, ITGA2,
YWHAQ, CDK19, TBL1X, ZYG11B, UFSP2, ENC1, RAP1B, LRIG2, TNKS2, KTN1, BTAF1, SENP5, CLTCL1, CHD4, GLS, BNC1, TCF12

Targets supported by HITS-CLIP, PAR-CLIP (31):
ARID4B BIRC6 BLTP3B BRD4 CCNT2 CCT3 CLOCK DPP9 DYNLL1 EIF3A EP400 FOXJ3 FOXN2 GMPS HSP90AB1 HUWE1 KDM6A MAP3K2 MAZ MDN1 NAA25 NUP62 OTUB1 PRDM4 PTPRJ
RIC1 STK38 TMEM248 TNRC6B ZBTB7A ZNF24

Targets supported by Luciferase Reporter Assay (1):
NFYC

Targets supported by PAR-CLIP (550):
ACP3, ACTG1, ACTN4, ACTR10, ADAMTS5, ADI1, ADIPOR1, ADNP2, ADPRH, ADRB1, AEBP2, AFF1, AGO1, AHNAK, AHR, ALDH3B1, ALG9, ALKBH8, AMBRA1, AMOTL2, ANKHD1-EIF4EBP3, ANKRD33B, AP1G1, ARCN1, AREL1,
ARFIP2, ARIH2, ARK2N, ARL5A, ARNT, ASB1, ASF1A, ASH1L, ATF4, ATF5, ATF7, ATF7IP, ATG13, ATG14, ATG9A, ATL2, ATN1, ATOSA, ATP2B2, ATP6V1C1, ATPAF1, B4GALT1, B4GALT5, BAG4, BCL6,
BDP1, BLCAP, BNIP2, BRMS1, BTBD7, C12orf75, C18orf54, C21orf91, C2orf68, C5orf24, CACNB2, CACYBP, CALM1, CASC3, CASP8, CBLL1, CCDC97, CCNA2, CCNB1, CCND2, CCNG2, CCNI, CCT4, CCT5, CD47,
CD55, CDC42SE1, CDC50A, CDCA3, CDH2, CDK6, CDK7, CDKN1B, CDKN2AIP, CDV3, CEBPB, CHD9, CHUK, CIP2A, CKAP5, CLASP1, CLCN3, CLIC4, CLPTM1, CLSTN1, CLUH, CMTR2, CNOT1, CNOT12, CNOT6,
COPE, COX5A, COX6B1, CPEB2, CPEB4, CPSF2, CREB1, CREB3L2, CREBZF, CRIM1, CS, CSE1L, CSNK2A2, CSTF2T, CTCF, CTNNB1, CTTNBP2NL, CXCR4, CYBRD1, DAZAP1, DAZAP2, DCBLD2, DDB1, DDX21, DDX39A,
DDX47, DDX6, DEK, DENND4A, DENND6A, DESI2, DFFA, DHCR24, DIAPH1, DICER1, DKK1, DLAT, DLL4, DNAH1, DOCK4, DROSHA, DSP, DUSP12, DYRK1B, EEF2, EIF3M, EIF4H, ELF1, ELOVL1, ENO1,
ENTR1, EP300, ERGIC3, ERICH1, ERP29, ESS2, ETF1, ETV5, F2R, FAM107B, FAM111A, FAM13B, FAM168A, FANCE, FARSB, FBXO28, FBXO46, FMNL3, FOS, FRS2, FSCN1, GAB1, GAPDH, GAS2L3, GDF11,
GIGYF1, GMEB2, GNA11, GPATCH8, GPR156, GPSM2, H1-5, H2BC11, H4C3, HACD4, HADHA, HBP1, HDGF, HIPK1, HIVEP1, HLA-A, HM13, HNRNPM, HNRNPR, HOMEZ, HP1BP3, HPS6, HSDL2, HSPA5, IER2,
IFIH1, IFRD2, IL21R, ING3, IRAK1, IRS1, ITPKB, ITPRIPL2, JADE1, JUP, KBTBD2, KCNK15, KDM6B, KIAA0232, KIF11, KIF21B, KIF2C, KLC2, KLF5, KLHDC2, KLHL21, KMT2A, KMT2C, KMT2D, KPNA2,
KTI12, LARP1, LARP1B, LGALS8, LIN7C, LPAR2, LRCH1, LSM14A, LTN1, LY75, LYSMD3, MACF1, MACROD2, MAGEA11, MAP1B, MAP1LC3B, MAPK3, MAPK6, MATR3, MBLAC2, MCL1, MDM2, MECP2, MED25, MEF2D,
MGA, MIDEAS, MIER3, MINDY1, MINDY2, MKI67, MKNK2, MKRN2, MLLT10, MT-ND4, MT-ND5, MTDH, MTIF2, MYD88, MYLIP, MYO1E, NACC1, NAPEPLD, NCF2, NCOA3, NDUFAF3, NDUFB2, NOL6, NOP2, NR2F2,
NR6A1, NRDC, NRDE2, NUFIP2, NUP153, NUP155, NUP58, OSTM1, OTOG, PABPC4, PAFAH1B1, PAFAH1B2, PAICS, PANK3, PCDH1, PCSK6, PDZD8, PELI1, PELP1, PERP, PGD, PHAF1, PHC2, PHF12, PHGDH,
PHIP, PIAS1, PIEZO1, PIGT, PIP4K2A, PITPNA, PJA2, PKM, PLEK, PLEKHA3, PLEKHB2, PLEKHM3, PLK1, PLPBP, PMAIP1, PNPLA8, POF1B, POLQ, POLR3D, POMGNT1, POMGNT2, PPIE, PPIP5K2, PPP1R12A, PPP1R3D,
PRDM2, PRDX3, PRKACB, PRKCB, PRMT2IP, PRPF19, PRPF8, PRRC2A, PSMB2, PSMD11, PTPN1, PTPN14, PTPRA, PYGL, QSER1, RAB14, RABGAP1L, RABGEF1, RAC1, RASGRP3, RAVER1, RB1CC1, RBM10, RBM12, RBM15,
RBMXL1, RBPJ, RCOR1, RDH11, RDH14, RET, REV1, REV3L, RFC3, RFX3, RFX7, RHOB, RIPOR1, RLF, RND3, RNF141, RNF4, RPL15, RPL26, RPL4, RPL8, RPRD2, RPS15A, RPS2, RPSA,
RRM1, RTCA, RTN4, S1PR2, SACS, SALL3, SAP18, SARM1, SBDS, SCRN1, SDC4, SDHC, SEC62, SELENOF, SERINC1, SERPINB9, SESN2, SET, SETD5, SF3B1, SF3B2, SF3B3, SGTB, SH3PXD2A, SHLD3,
SHMT2, SHOC2, SIRAL1, SIX4, SKA3, SLC19A2, SLC25A23, SLC2A13, SLC35F6, SLC38A2, SLC39A10, SLC7A1, SLC7A2, SLC7A6OS, SLIRP, SMARCC1, SMARCD1, SMC1A, SMIM12, SMIM13, SNRPD1, SNU13, SOCS4, SOCS5, SON,
SORBS1, SORBS2, SP1, SPACA6, SPNS3, SPTBN1, SRPRA, SRSF10, ST6GAL1, STAG2, STIP1, STK17A, STOML2, STT3A, SUCO, SUGT1, SUMO3, SUZ12, TACC1, TAGAP, TALDO1, TAOK1, TARDBP, TBC1D20, TCEAL9,
TCF19, TCF4, TENT4B, THBS1, THOC5, TIPE2, TLK1, TLN1, TMBIM6, TMCO1, TMED7-TICAM2, TMEM138, TMEM170A, TMEM192, TMEM222, TMEM25, TMF1, TMOD3, TMPO, TNRC6A, TOB1, TPR, TRAK2, TRAM2, TRIM25,
TRIM29, TRIP12, TSC22D1, TSLIG3A, TSPYL1, TSPYL4, TTLL12, TUBA1C, TUBB6, UBAC2, UBE2G1, UBE2K, UBE3A, UBFD1, UBTD2, UBXN7, UCHL1, UGCG, URB2, USP1, USP21, USP34, USP37, UTP25, VANGL1,
VARS1, VPS26A, VPS39, VTA1, WAC, WASL, WDR19, WDR26, WDR36, WDR44, WDR59, WDR81, WEE1, WNT10B, XPO1, XRCC5, XRCC6, YARS1, YEATS2, YOD1, YTHDF1, YWHAB, ZBED4, ZBTB10, ZBTB33,
ZBTB4, ZBTB47, ZC3H15, ZFAND5, ZFP36, ZNF107, ZNF148, ZNF254, ZNF263, ZNF292, ZNF317, ZNF367, ZNF451, ZNF587B, ZNF609, ZNF621, ZNF623, ZNF680, ZNF714, ZNF740, ZNF804A, ZNF92, ZNFX1, ZSCAN9, ZZZ3

Targets supported by qCLASH (1):
- AC132217.2

microRNA: hsa-miR-33b-3p
